congenital afibrinogenemia
Rattus norvegicus, Alliance of Genome Resources disease annotations

A blood coagulation disease that is characterized by an impaired blood clotting resulting from a lack deficiency of a the fibrinogen protein (coagulation factor I).

Identifier: DOID:2236
Synonyms: afibrinogenemia; AFIBRINOGENEMIA, CONGENITAL; afibrinogenemias; Congenital Afibrinogenaemia; Congenital Afibrinogenaemias; Congenital Afibrinogenemias
Parent terms: is a autosomal recessive disease; is a physical disorder; is a hemorrhagic disease; is a Inherited Blood Coagulation Disease; is a Coagulation Protein Disorders
Evidence codes: IEA electronic annotation

Associated genes (3):
- Fgg (fibrinogen gamma chain): implicated via orthology, IEA based on FGG (Hsa), Fgg (Mmu)
- Fgb (fibrinogen beta chain): implicated via orthology, IEA based on FGB (Hsa)
- Fga (fibrinogen alpha chain): implicated via orthology, IEA based on FGA (Hsa)
